aromatic amino acid biosynthetic process
Nakaseomyces glabratus CBS 138, Gene Ontology annotations

The chemical reactions and pathways resulting in the formation of an amino acid whose structure includes an aromatic ring.

Identifier: GO:0009073
Synonyms: aromatic amino acid family anabolism; aromatic amino acid family biosynthesis; aromatic amino acid family formation; aromatic amino acid family synthesis
Parent terms: is a aromatic amino acid metabolic process; is a carboxylic acid biosynthetic process
Child terms with annotated genes: L-histidine biosynthetic process (2); L-tryptophan biosynthetic process (2)
Aspect: biological process
Evidence codes: IEA electronic annotation

Genes annotated directly: acts upstream of or within, IEA (4):
CAGL0C01573g, CAGL0M11484g, ARO3, CAGL0K12232g

Further genes annotated to more specific terms (4):
- CAGL0F00253g
- HIS3 (imidazoleglycerol-phosphate dehydratase HIS3)
- HIS1 (ATP phosphoribosyltransferase)
- TRP1 (phosphoribosylanthranilate isomerase TRP1)
